# Rheb mediated signaling pathway

Organism: Homo sapiens
Source: Rat Genome Database Pathway Ontology annotations
Evidence codes: ISO sequence orthology

The Rheb family of proteins plays an essential role in the regulation of cell growth and cell cycle. Rheb could be a mediator of the mTOR signaling pathway. The results have been shown for Drosophila but remained to be established for mammals.

Genes annotated directly (1):
- RHEB (Ras homolog, mTORC1 binding): ISO PMID:15240005

Identifier: PW:0000246
Parent terms: is a Ras family mediated signaling pathway
